# alprostadil

Organism: Rattus norvegicus
Source: DrugCentral

Targets (4):
- Ptger3 (prostaglandin E receptor 3): agonist; pEC50 9.35; gpcr
- Ptger4 (prostaglandin E receptor 4): agonist; pKi 9.2; gpcr
- Ptger2 (prostaglandin E receptor 2): agonist; pKi 8; gpcr
- Ptger1 (prostaglandin E receptor 1): agonist; pKi 7; gpcr
